# DDTL

Organism: Homo sapiens
Source: miEAA, miRTarBase mature

microRNAs (15):
hsa-miR-1-3p, hsa-miR-1-5p, hsa-miR-1911-3p, hsa-miR-28-5p, hsa-miR-3139, hsa-miR-4258, hsa-miR-4536-5p, hsa-miR-4662a-5p, hsa-miR-4707-3p, hsa-miR-5681b, hsa-miR-5699-5p, hsa-miR-576-3p, hsa-miR-6793-3p, hsa-miR-708-5p, hsa-miR-7108-3p
